# PRPF4B (pre-mRNA processing factor kinase PRP4K)

Organism: Homo sapiens
Source: RegNetwork

Targets (6):
HSPB3, KLF13, PNN, POLR3F, SRSF1, YWHAG
